GOMF_PHOSPHATASE_REGULATOR_ACTIVITY
Mus musculus, MSigDB 2026.2.Mm, GO molecular function

phosphatase regulator activity

Exact source: GO:0019208

Members (117):
Ppp1r12a Ppp2r5b Ppp1r14c Calm3 Lmtk2 Cip2a Ppp2r1a Ppp1r15a Pabir2 Cmya5 Cd33 Ppp1r8 Bod1 Ppp1r12b Ppp2r2a Igfbp2 Ppp2r5c Ppp4r2 Anp32e Ppp1r7 Tiprl Ppp1r12c Wbp11 2810408A11Rik Ppp1r1c
Ppp6r2 Ppp6r1 Ankrd28 Cdca2 Plek Gna12 Ppp2r3d Tmem225 Tprn Phactr4 Ppp1r14bl Uri1 Styxl1 Ptpa Sbf2 Ppp2r5d Bmp2 Ppp1r15b Ctnnd1 Ppp3r2 Ppp2r2b Ppp4r3c2 Pabir1 Ppp4r3a Cnep1r1
Pabir3 Slc39a10 Rcan1 Ppp1r16b Ppp2r3a Lgals3 Calm1 Ppp1r14b Ptn Ywhab Cntrl Tesc Ppp1r11 Arpp19 Dmpk Sirpa Csnk2a1 Ppp1r1b Ppp1r16a Ppp1r17 Prr3 Ppp3r1 Itga1 Ppme1 Vrk3
Calm2 Ppp1r3b Ppp2r1b Ppp4r3b Ppp1r26 Rcan3 Ppp1r1a Styx Siglech Hsp90ab1 Ensa Myoz1 Ppp2r5e Ppp1r2 Bmp2k Ambra1 Ywhae Cry2 Smtnl1 Igbp1b Mtmr9 Ppp2r5a Ppp1r10 Ppp4r3c1 Igbp1
Ppp1r14d B3gat3 Cabin1 Rcan2 Gtf2f1 Ppp2r2c Ppp4r1 Igfbp3 Ppp6r3 Mgat5 Trir Sbf1 Ppp4r4 Ppp2r2d Hsp90b1 Ppp1r9b Ppp1r14a
